lung epithelial cell
Homo sapiens, Harmonizome dataset TISSUES Text-mining Tissue Protein Expression Evidence Scores

Set type: tissue
Association: protein-tissue associations from automated text-mining of biomedical literature
Measurement: association by text-mining

Genes (461):
TGFB1 SFTPC NKX2-1 CXCL8 SFTPB TNF JUN IL1B TGFB2 SERPINE1 SCNN1A CFTR NFKBIA SCGB1A1 SFTPD TP53 FN1 RIGI PTGS2 AKT1 CASP3 CCL2 ICAM1 EGFR TGFBR1
TGFBR2 FOSL1 CDH1 AQP5 SMAD2 GPRC5A SMAD3 IL6 TLR2 MAPK8 RELA TLR3 SRC ELANE CAT HMOX1 PLA2G4A SOD2 PROS2P F2RL1 STAT3 DEFB4A FGF7 MYD88 PLAU
CCND1 SMPD3 ORMDL2 ABCA3 HIKESHI TGFB3 STAT6 CASP8 CSF2 FOXJ1 DUSP1 HRAS MAP1LC3B NR3C1 PARP1 MUC5B IFNL1 FOS NOS2 TNFRSF1A CXCL2 FBXL19 DECR1 CCL11 PRDX6
ORMDL1 OGG1 GATAD2B TPSB2 CCDC59 CCL20 TLR4 BAX ADAM17 RETNLB TLR5 BPIFB1 FGF10 CXCL10 FOXA2 ATP6V1C2 KAT5 IRF3 STK40 CCL5 GULP1 CASP9 NUBP1 SRSF6 CCL17
SPRY1 SMAD4 GATA6 CAPN12 SKA2 FASLG MAPK14 GCLM CXCL1 MMP9 NLRP3 TSLP MAPK3 CDK4 KRAS PRSS22 DNTT MUC1 CAV1 AREG MPO PRDX5 STAT1 KRT18 CCL26
IL31 DEFB104A NUBP2 SEBOX PLG RNF135 PCNA RAC3 ALB ARL14 RAC1 CYP1A1 TXNRD1 IL13 NRAS HMGA2 MAPK9 CYP2F1 DUOX1 NRG1 FBXL2 CREB1 TMPRSS9 MET PIEZO1
FOXM1 BMP4 ECI1 EGR1 SCNN1G MAVS ACE2 IFNL2 DYRK1B SKA1 ERBB3 TXN IL32 PPARG MAP3K14 NOD1 FOXA1 PRKCZ CYP1B1 IL1A IGFBP3 RAB4B CARD17P PPP1R3B ANXA5
VPS25 BMPR1A CCL24 IFIT5 WIF1 CAMP KHSRP MMP1 ART3 DNAH8 CLDN18 PPIG XRN2 CASP7 CRTAC1 CDK2 VDAC2 AGER P2RY6 HNRNPC GJA1 GOLGA5 CD4 GPR32 GABRP
TRADD NKX2-8 MMP2 RBMS1 MYO18B SRPK2 CHRNA4 KEAP1 MAPKAPK2 AHR PLA2G4C ROMO1 IFNA1 ITLN2 TLR9 MIR215 CEACAM1 SUV39H2 PLA2G2D PTEN SLPI CCAR1 CEBPD ELF5 ULK2
ATF6 GPX1 RB1 ATF1 CENPH NKX1-1 ATG5 CDKN1A JAK2 TJP1 SHH HBE1 SMOX PLA2G2A CHIA XRCC6 ANXA2 AIFM1 PLA2G10 FLOT2 RELB PARD6B E2F4 HDGF F2R
SGK1 IKBKB ACO2 PRDX1 TMEM131 WDR77 PLIN1 LTBP1 MTOR ASCL1 CDK1 FZD2 IRAK3 VTI1B HIF1A TPSAB1 PGF PTGES MBL2 CDK10 HNRNPA3 KLF2 RFX3 CHUK PDCD6IP
IFNB1 PLOD3 HSPA4 RPS15A IL9R MAP2K5 CD5L MMP10 SKP1 CCNF TNFSF10 CXCL5 VCAM1 BIRC3 SLC12A5 TLR6 PRSS8 RANBP9 PCNT GUCY2C HDAC9 CTSG NPR1 RAB38 GATA5
TRIM72 HMGB1 FUBP1 XPA SDHAF2 MLKL FGFR2 PARVB IL4 CCL3 GLRX HSH2D EIF2AK3 GPX5 ASIC2 GPX4 CHRNB4 NPHP3 NLRC5 EPAS1 USP14 MDM2 MX1 PRMT1 S100A4
PLA2G1B MCAT GBP2 SLC75A1 VAMP3 XRCC1 ATIC ERCC5 PMEPA1 OSM ATP2C1 MLEC IFIT3 SRMS SFRP1 GRHL2 SCGB3A2 GSR HNRNPH1 SCNN1B BOK DNMT3B JUND CADM1 IGFBP2
PHACTR1 ADAT2 FOXP2 ORMDL3 IGF2BP3 GLB1 CDH2 PRKD3 SLC15A2 VEGFA IGF1 GSK3B ATG4B PLD1 CNTN2 XPC MST1 RPS6KA1 ERBB2 MUC2 PDE4A BCL2L1 EPC2 TACR1 MAP4
SMO HDAC1 MST1R TSPO UPK1B POFUT1 CLDN4 BIRC2 PTPRM LTBP4 YY1 SEZ6L BAZ1A ADAM10 PDSS2 RBM5 P2RY2 CLDN1 CLDN7 CYP2S1 JUNB WNT7A BCL2L2 ARNT HNRNPD
GRB2 HIVEP2 HMGN2 JMJD7-PLA2G4B PLA2G4B SPRY4 PLPP3 MYO10 PRKD1 NOX4 XRCC5 ABCA7 IRAK2 MMP15 ETV4 CDC42 FZD9 NOX5 SFTPA1 IRS1 PTPN11 WNT5B NOX1 ALOX15 HRK
GNS TFDP3 ETS1 NFKBIZ PRDX2 MUC7 DDIT4 PCCA CDC6 AGR2 NIT1 MLC1 WNT7B FADD HNRNPA2B1 SMAD7 TOP2A RECK PDPN MTA1 ACVR1B BCL3 INPP5D HSD11B2 GSN
SLC30A1 MX2 ACVR2A SP3 CTSL DEFB1 MSMB SMAD5 LCN2 IGFBP4 GADD45B
